microRNA set: GO0043982 histone h4 k8 acetylation
Species: Homo sapiens
Database: miEAA, miRWalk GO mature

microRNAs (38):
- hsa-let-7b-5p
- hsa-miR-106b-5p
- hsa-miR-10a-5p
- hsa-miR-124-3p
- hsa-miR-125a-5p
- hsa-miR-1296-5p
- hsa-miR-130b-3p
- hsa-miR-145-5p
- hsa-miR-148a-3p
- hsa-miR-149-5p
- hsa-miR-155-5p
- hsa-miR-16-5p
- hsa-miR-17-5p
- hsa-miR-183-5p
- hsa-miR-192-5p
- hsa-miR-193b-3p
- hsa-miR-197-3p
- hsa-miR-21-5p
- hsa-miR-222-3p
- hsa-miR-23a-3p
- hsa-miR-23b-3p
- hsa-miR-24-3p
- hsa-miR-26a-5p
- hsa-miR-26b-5p
- hsa-miR-30c-5p
- hsa-miR-320a-3p
- hsa-miR-324-3p
- hsa-miR-335-5p
- hsa-miR-342-5p
- hsa-miR-34a-5p
- hsa-miR-484
- hsa-miR-615-3p
- hsa-miR-650
- hsa-miR-671-5p
- hsa-miR-7-5p
- hsa-miR-877-3p
- hsa-miR-92a-3p
- hsa-miR-93-3p
